Organism: Homo sapiens
Source: DSigDB
Evidence: PubChem bioassay activity

Targets (7):
- CYP3A4 (cytochrome P450 family 3 subfamily A member 4): Potency 10.0 uM
- CYP1A2 (cytochrome P450 family 1 subfamily A member 2)
- SLC5A7 (solute carrier family 5 member 7)
- DRD1 (dopamine receptor D1)
- DRD2 (dopamine receptor D2)
- CYP2D6 (cytochrome P450 family 2 subfamily D member 6 (gene/pseudogene)): Potency 3.9811 uM
- DRD3 (dopamine receptor D3)

Compound: bromperidol
